GO term: RNA 3'-end processing
Species: Candidozyma auris
Database: Gene Ontology annotations
Description: Any process involved in forming the mature 3' end of an RNA molecule.
Identifier: GO:0031123
Synonyms: RNA 3' end processing
Parent terms: is a RNA processing
Child terms with annotated genes: mitochondrial RNA 3'-end processing (2); mRNA 3'-end processing (4); tRNA 3'-end processing (3); co-transcriptional RNA 3'-end processing, cleavage and polyadenylation pathway (4)
Aspect: biological process
Evidence codes: IEA electronic annotation

Genes annotated directly (1):
- B9J08_001453: acts upstream of or within, IEA

Further genes annotated to more specific terms (8):
- B9J08_000025
- B9J08_001188
- B9J08_001495
- B9J08_002044
- B9J08_003154
- B9J08_003727
- B9J08_004621
- B9J08_005301
